microRNA set: IRS activation
Species: Homo sapiens
Database: miEAA, miRPathDB Reactome mature

microRNAs (1):
hsa-miR-145-5p
